Organism: Canis lupus familiaris
Source: Gene Ontology annotations
Aspect: molecular function
Evidence codes: IBA biological aspect of ancestor; IEA electronic annotation

Genes annotated directly (1):
- CDK5RAP1 (CDK5 regulatory subunit associated protein 1): enables, IEA; IBA

GO term: tRNA-2-methylthio-N(6)-dimethylallyladenosine(37) synthase activity
Catalysis of the reaction: N(6)-dimethylallyladenosine(37) in tRNA + [sulfur carrier]-SH + AH2 + 2 S-adenosyl-L-methionine = 2-methylsulfanyl-N(6)-dimethylallyladenosine(37) in tRNA + [sulfur carrier]-H + 5'-deoxyadenosine + L-methionine + A + S-adenosyl-L-homocysteine + 2 H+.
Identifier: GO:0035597
Synonyms: i6A methylthiotransferase activity; N6-isopentenyladenosine methylthiotransferase activity; tRNA-2-methylthio-N(6)-dimethylallyladenosine synthase activity
Parent terms: is a methylthiotransferase activity; is a catalytic activity, acting on a tRNA
